Organism: Homo sapiens
Source: ChEA3 tissue library, osteoblast
Content: genes co-expressed with the factor in samples of this tissue

Co-expressed genes (300):
PES1, TUBGCP2, RNF40, PGAM5, SGTA, ADRM1, FARSA, SPINDOC, NLE1, DMAC2, SLC43A3, NOB1, PRMT1, RCC1, EIF3D, FASTKD4, GRWD1, TBL3, YJU2, PUF60, DFFA, CHMP1A, GTF3C5, RPUSD1, PSMD3,
RRP1, GTF2F1, IFRD2, C12orf43, AEN, CCDC86, RRP7A, POLR2E, POLD2, XRCC1, DDX54, UBE2M, PPIF, DHX30, PA2G4, STIP1, ARPIN-AP3S2, THOP1, PTGES2, CCT7, PRPF19, DDX23, GPATCH3, PPP1CA, BAG6,
POLDIP2, SNRPA, RUVBL2, DAXX, GPANK1, XKR5, RPL7L1, PRPF31, KATNB1, RFT1, NOC2L, MRPL10, RABL6, POLR2D, SENP3, NOP14, METTL2A, ZNF787, ITPRIPL1, UQCRC1, MRPS2, KCTD17, TUFM, TMEM101, MRTO4,
PRPF6, NOC4L, RACK1, TOE1, IMP4, CLUH, APEH, MCM5, ARSI, XAB2, GEMIN4, EIF4A3, NUDC, CCDC71, THEM6, TIMM22, TRUB2, BOP1, RBM4, CCT3, AAMP, CNP, ACD, ZNF689, PHB2,
GATB, MRPL37, EIF5A, PSME3IP1, PRMT5, EIF4A1, HDGF, SZRD1, RAD23A, RHBDL3, TRAP1, FKBP4, APEX2, TRAF2, UBOX5, ESS2, TUBG1, POLD1, GRHPR, MYG1, DNAJA3, CCDC137, SHMT1, TTLL12, GPS1,
SNAP47, MCM7, SNRNP40, ORC1, SART1, CDK4, PRR19, DDX39A, TIMM50, DDX19A, EIF3I, CLPB, SH3BP1, CD2BP2, GRM2, GRK6, EEF1G, MCM2, RCL1, GTPBP6, TFIP11, GAPDH, WDR46, RBM42, DHX37,
MRPL4, RALY, EFTUD2, RAB1B, PAK4, PSMC4, PPM1G, HSPBP1, SDHA, U2AF2, CTB-50L17.10, POLA2, CDT1, PFAS, IP6K1, RUVBL1, TUBB4B, ALAS1, ADISSP, MCM3, GINS4, HCK, EFHD2, MCRS1, DRG2,
CRCP, LPAR3, XRCC6, HNRNPC, STARD8, DDX49, CTNNBL1, RAB5C, PPP5C, CDCA7L, HMGA1, SUV39H1, ILF2, CCDC134, TNIP1, EEFSEC, GINS1, TOMM40, RBM38, AP1M1, BYSL, RRP9, CDC45, TRIM28, QARS,
TRMT61A, DDX28, RANBP3, EXOSC2, TARS2, VPS37B, RBM10, CHAF1B, ABCF1, NUP93, FPGS, ARMC6, GUCD1, USP39, PTMA, COQ9, E2F1, RANGAP1, RSL1D1, UNG, DDX19B, NELFE, PIK3CD, SMARCB1, PAF1,
TK1, EIF2B2, POLE3, RITA1, PPP2R5D, SHPK, PSMF1, CNPY3, TMEM201, RPL18, PDCD2L, RPL8, UTP4, PMPCA, NELFCD, WDR76, KXD1, TOP3A, TWF2, SF3A3, LMAN2, ETV4, NCAPH2, APEX1, TCOF1,
PEX10, MRPL49, MRPS16, BUD13, MAF1, CIAO3, NELFB, MTHFD1, NUP88, LIG1, SF3A2, MYBL2, PSMD8, UBB, AP5S1, MEPCE, FADD, KHSRP, PRDX2, UNC45A, MACROH2A2, NUBP1, BRMS1, OTUB1, ASMTL,
MAP2K2, AUNIP, PHB1, UBE2I, ELAC2, PPAN, RTCB, RAN, ASF1B, SHF, SAE1, NPLOC4, FCMR, MLST8, NFYC, NUBP2, SMYD4, TEDC2, FANCE, TARBP2, BCKDHA, SLC25A5, DUS3L, CLN6, NRGN

Transcription factor: THAP4 (THAP domain containing 4)
